prostate malignant phyllodes tumor
Homo sapiens, Rat Genome Database disease ontology annotations

A prostate cancer that is characterized by the presence of glandular elements and a cellular stroma that exhibits mitotic activity and nuclear atypia and that arises from the prostate gland.

Identifier: DOID:10289
Synonyms: malignant phyllodes neoplasm of the prostate; malignant phyllodes tumor of prostate; phyllodes tumor of the prostate
Parent terms: is a prostate cancer; is a Phyllodes Tumor
Evidence codes: EXP inferred from experiment

Genes annotated directly (1):
- KLK3 (kallikrein related peptidase 3): EXP from CTD PMID:22360509
